# fertility variant WBPhenotype:0000145

Organism: Caenorhabditis elegans
Source: WormEnrichr library Phenotypes WormBase 2018
Set type: genes associated with a phenotype

Genes (13):
- C30H6.9 (Altered inheritance of mitochondria protein 36, mitochondrial)
- haf-1 (HAlF transporter (PGP related))
- lin-35 (Retinoblastoma-like protein homolog lin-35)
- fzr-1 (Fizzy-related protein homolog)
- bec-1 (Beclin homolog)
- wrm-1 (Armadillo repeat-containing protein wrm-1)
- sel-8 (Protein lag-3)
- rfs-1 (RAD51-like protein 1)
- itr-1 (Inositol 1,4,5-trisphosphate receptor itr-1)
- nhr-25 (Nuclear hormone receptor family member nhr-25)
- lfe-2 (Inositol-trisphosphate 3-kinase homolog)
- egl-8 (1-phosphatidylinositol 4,5-bisphosphate phosphodiesterase;1-phosphatidylinositol 4,5-bisphosphate phosphodiesterase beta egl-8;Phosphoinositide phospholipase C)
- car-1 (Protein LSM14 homolog car-1)
